Organism: Rattus norvegicus
Source: Alliance of Genome Resources disease annotations
Evidence codes: IEA electronic annotation

Associated genes (1):
- Gnb1 (G protein subunit beta 1): implicated via orthology, IEA based on GNB1 (Hsa)

Disease: autosomal dominant intellectual developmental disorder 42
An autosomal dominant intellectual developmental disorder that has material basis in an autosomal dominant mutation of the GNB1 gene on chromosome 1p36.33.
Identifier: DOID:0070072
Synonyms: autosomal dominant mental retardation 42; autosomal dominant non-syndromic intellectual disability 42; GLOBAL DEVELOPMENTAL DELAY-NEURO-OPHTHALMOLOGICAL ABNORMALITIES-SEIZURES-INTELLECTUAL DISABILITY SYNDROME; INTELLECTUAL DISABILITY, AUTOSOMAL DOMINANT 42; MRD42
Parent terms: is a autosomal dominant intellectual developmental disorder
